# vacuolar protein processing

Organism: Mus musculus
Source: Gene Ontology annotations
Aspect: biological process
Evidence codes: IBA biological aspect of ancestor; ISA sequence alignment

Protein processing that takes place in the vacuole. Most protein processing in the vacuole represents proteolytic cleavage of precursors to form active enzymes.

Genes annotated directly (2):
- Lgmn (legumain): involved in, IBA
- Vps35 (VPS35 retromer complex component): acts upstream of or within, ISA PMID:11112353

Identifier: GO:0006624
Parent terms: is a protein processing
